Transcription factor: MYBL1 (MYB proto-oncogene like 1)
Species: Homo sapiens
Database: ChEA3 tissue library, brain
Content: genes co-expressed with the factor in samples of this tissue

Co-expressed genes (300):
PLP2 OR1L6 RP11-52B19.1 IQGAP3 CAVIN1 TAGLN2 ZNF711 GPRC5A KRT80 MYOF IRAK1 FOXM1 FYB1 CENPE ASPH NUSAP1 MBOAT2 CARD10 ITPR3 RECQL RACGAP1 PLEKHG4 RPL9P30 KIF23 RP11-357G3.2
TXNRD1 FAM120A PIEZO1 NIBAN2 FBXL3 CTDSPL2 MYO1C ITGA3 KRT7 RRM2 ANKRD28 AREG CAPN2 GJD3 FOSL1 LAMB3 GPR55 CRIM1 FXYD5 OSMR PLOD2 SLC4A2 S100A11 SBNO2 ELK3
CDKN2A GNRH1 CD2AP S100A16 NFKB2 SFN CALU KRTAP2-3 RPL7P4 EIF4G1 TWF1 MYEOV MYH9 CAP1 RPS3AP30 RP11-402J7.2 RP11-325K19.2 ATL3 TKTL2 KRT8P18 PKP3 ANLN ICAM1 HOXC13 DSC3
BMAL2 SLC16A3 KIRREL1 C19orf33 MDFIC ATP8B1 ITGB1 AHR SMAD5 TLN1 S100A6 MSN FLNA CAV1 L3HYPDH FMO11P HIF1A ANXA1 EHBP1L1 IQGAP1 AC021876.4 S100A2 RP4-725K1.1 KIF20B PERM1
PHF19 NDC80 SQOR ACTN4 MBNL1 PLAU CTAGE8 TPM4 CX3CR1 CLIC4 BRIP1 KPNA4 CIP2A TCF19 LY6K ATAD2 CAV2 VCL PKM NUP107 SMCHD1 DAZAP2 PLK4 HDGF TGFB1
RAVER1 RPL9P32 RHOXF2 AJUBA PVR ARHGAP11A SPATC1 CPA4 NIBAN1 SH2D4A KRT87P TEAD1 AFAP1L1 PRKD3 TOP2B KRT81 PALM2AKAP2 SMC4 NKX2-8 SLAIN2 MUC5B SHCBP1 RBL1 DCBLD2 PXN
MST1R QSOX1 CD109 RP11-662B19.1 ETS1 MKI67 GHSR MMP7 ADGRG6 LRRC59 TUBA1C WDR1 CTC-412M14.5 ADGRE5 ASXL2 SACM1L GAGE13 SLC38A2 MELK RP11-144O23.22 SHC1 DDX12P CORO1C TTC21A LGALS1
RHOD CTNNAL1 SLC12A2 AHCTF1 CCDC14 PPTC7 LTBP1 ADAM9 THBS1 DIAPH3 NT5E FLNB PLOD3 RRM1 PRKDC TRAM2 VCAN MED14 STT3A S100A10 LAMC1 MCIDAS HORMAD1 UTRN MAP4K5
CCDC80 STEAP3 FLNC SLC43A3 SP3 TOP2A CLSPN E2F1 OR2L6P NUP205 SRSF2 KRT23 TFRC NRP1 MMS22L CRYBG1 MYO1B GAL TMCO4 TOR4A SLC4A7 KIF14 SMAD2 MT1B TCIRG1
ATP13A3 LIMD1 LOXL2 TRIP10 RP11-123K3.4 DTL AGPS FOXL1 SVIL C18orf54 TM4SF1 TAP2 GNG12 TVP23CP1 XAGE1A NOTCH2 NUP188 DNAJC10 FLII CMTM6 BCL9L CTNND1 FRMD6 G6PD CHD9
G3BP1 BLTP3B MBOAT4 NID1 XXBAC-BPG246D15.9 LARS1 ARHGAP11B ERLIN1 ECT2 SLCO1B3 IPO7 CDCP1 SUPT16H TGM2 TRMT13 DSG2 ELF5 S100A3 PAPOLA GS1-304P7.2 PFN1 GREM1 SLFN11 AC013461.1 GAPDH
BUB1B CDK1 NUP50 CCDC9B PRAME CTB-102L5.4 IL24 PDS5A MLPH SERPINB8 ZDHHC20P1 XRCC2 KCTD9 SH3BP4 MRE11 SF3B3 SACK1D ARID2 NQO1 EXO1 SPINK4 RP11-22B23.1 MGAT2 APOBEC3B EHD2
